Set: Autosomal recessive cerebellar ataxia due to CWF19L1 deficiency ORPHA:453521
Species: Homo sapiens
Database: Enrichr library Orphanet Augmented 2021
Set type: genes associated with a disease
Resource: http://www.orphadata.org/

Genes (101):
- ABT1 (activator of basal transcription 1)
- ACTR5 (actin related protein 5)
- ADPGK (ADP dependent glucokinase)
- ADSL (adenylosuccinate lyase)
- ANKRD49 (ankyrin repeat domain 49)
- AP4B1 (adaptor related protein complex 4 subunit beta 1)
- ASTE1 (asteroid structure-specific endonuclease 1)
- BORA (BORA aurora kinase A activator)
- C1orf174 (chromosome 1 open reading frame 174)
- CLP1 (cleavage factor polyribonucleotide kinase subunit 1)
- CNOT10 (CCR4-NOT transcription complex subunit 10)
- CNOT9 (CCR4-NOT transcription complex subunit 9)
- CRLF3 (cytokine receptor like factor 3)
- CUTC (cutC copper transporter)
- CWF19L1 (CWF19 like cell cycle control factor 1)
- CXorf38 (chromosome X open reading frame 38)
- CYRIB (CYFIP related Rac1 interactor B)
- DBF4 (DBF4-CDC7 kinase regulatory subunit)
- DBR1 (debranching RNA lariats 1)
- DCLRE1C (DNA cross-link repair 1C)
- DDX20 (DEAD-box helicase 20)
- DDX28 (DEAD-box helicase 28)
- DDX39A (DExD-box helicase 39A)
- DFFB (DNA fragmentation factor subunit beta)
- DHX8 (DEAH-box helicase 8)
- DUS2 (dihydrouridine synthase 2)
- EDRF1 (erythroid differentiation regulatory factor 1)
- EXOSC1 (exosome component 1)
- EXOSC2 (exosome component 2)
- EXOSC3 (exosome component 3)
- EXOSC9 (exosome component 9)
- FANCD2 (FA complementation group D2)
- FDXACB1 (ferredoxin-fold anticodon binding domain containing 1)
- GMEB1 (glucocorticoid modulatory element binding protein 1)
- HAUS8 (HAUS augmin like complex subunit 8)
- IL27RA (interleukin 27 receptor subunit alpha)
- INTS4 (integrator complex subunit 4)
- ISY1 (ISY1 spliceosome associated protein)
- KANSL2 (KAT8 regulatory NSL complex subunit 2)
- LBR (lamin B receptor)
- LIPT1 (lipoyltransferase 1)
- LRR1 (leucine rich repeat protein 1)
- LSM8 (LSM8 homolog, U6 small nuclear RNA associated)
- LYAR (Ly1 antibody reactive)
- MCMBP (minichromosome maintenance complex binding protein)
- MED18 (mediator complex subunit 18)
- MED6 (mediator complex subunit 6)
- MICB (MHC class I polypeptide-related sequence B)
- MTFMT (mitochondrial methionyl-tRNA formyltransferase)
- MTMR14 (myotubularin related protein 14)
- MTRF1 (mitochondrial translation release factor 1)
- NUP85 (nucleoporin 85)
- NUP88 (nucleoporin 88)
- POC5 (POC5 centriolar protein)
- POLA2 (DNA polymerase alpha 2, accessory subunit)
- POLG2 (DNA polymerase gamma 2, accessory subunit)
- POLR1H (RNA polymerase I subunit H)
- PPCDC (phosphopantothenoylcysteine decarboxylase)
- PPIH (peptidylprolyl isomerase H)
- PTPN2 (protein tyrosine phosphatase non-receptor type 2)
- QTRT2 (queuine tRNA-ribosyltransferase accessory subunit 2)
- R3HCC1L (R3H domain and coiled-coil containing 1 like)
- RAE1 (ribonucleic acid export 1)
- RBBP5 (RB binding protein 5, histone lysine methyltransferase complex subunit)
- RBM22 (RNA binding motif protein 22)
- RFC2 (replication factor C subunit 2)
- RFWD3 (ring finger and WD repeat domain 3)
- RNASEH2B (ribonuclease H2 subunit B)
- RPA2 (replication protein A2)
- RPP30 (ribonuclease P/MRP subunit p30)
- SCNM1 (sodium channel modifier 1)
- SF3A3 (splicing factor 3a subunit 3)
- SFR1 (SWI5 dependent homologous recombination repair protein 1)
- SLC25A19 (solute carrier family 25 member 19)
- SNRNP40 (small nuclear ribonucleoprotein U5 subunit 40)
- STEEP1 (STING1 ER exit protein 1)
- STK4 (serine/threonine kinase 4)
- SUPV3L1 (Suv3 like RNA helicase)
- TDP1 (tyrosyl-DNA phosphodiesterase 1)
- TFIP11 (tuftelin interacting protein 11)
- TOE1 (target of EGR1, exonuclease)
- TRMO (tRNA methyltransferase O)
- TRMT2B (tRNA methyltransferase 2B)
- TTI2 (TELO2 interacting protein 2)
- TUBD1 (tubulin delta 1)
- UIMC1 (ubiquitin interaction motif containing 1)
- UTP6 (UTP6 small subunit processome component)
- VCPKMT (valosin containing protein lysine methyltransferase)
- VPS33A (VPS33A core subunit of CORVET and HOPS complexes)
- VRK1 (VRK serine/threonine kinase 1)
- VTI1A (vesicle transport through interaction with t-SNAREs 1A)
- WDR53 (WD repeat domain 53)
- WDR76 (WD repeat domain 76)
- ZBTB24 (zinc finger and BTB domain containing 24)
- ZCCHC8 (zinc finger CCHC-type containing 8)
- ZNF101 (zinc finger protein 101)
- ZNF169 (zinc finger protein 169)
- ZNF200 (zinc finger protein 200)
- ZNF230 (zinc finger protein 230)
- ZNF394 (zinc finger protein 394)
- ZNF530 (zinc finger protein 530)
